Organism: Homo sapiens
Source: Enrichr library GWAS Catalog 2025
Set type: genes mapped to variants associated with a trait
Resource: https://www.ebi.ac.uk/gwas

Genes (130):
ABO, ACKR2, ACTRT3, ALOX15, APBB1IP, ARHGAP45, ARIH2, ASB2, ATM, ATXN2, AUH, BACH2, BAK1, BAX, BCL2, BCL2A1, BCL2L11, BPTF, BRD3, BUD13, CCDC18, CCL24, CD200, CD200R1, CDK6,
CEBPD, CEBPE, CHD7, CLEC16A, COG6, D2HGDH, DAP, DOCK3, E2F2, ELMO1, ELOB, EMC8, ENSA, ERG, EXOC2, FADS1, FARP2, FNIP1, FOSL1, FOXA3, FOXO1, GFI1B, GGT5, GLB1, GLCCI1,
GPX4, GRB10, HBS1L, HHEX, HIVEP3, IFITM2, IKZF1, IKZF2, IL18R1, IL4R, IL5RA, INPP5D, IRAK2, JAK1, JAK2, KANSL1, KDM6B, KLF3, LARP4B, LGALS14, LIMK2, LPAR1, LPP, MAP3K11, MARK4,
MCL1, N4BP1, NCF4, NDFIP1, NFATC2, NFKB1, P4HA2, PAK2, PLB1, PLCL2, PSMD3, PTEN, PTPRC, RAB5B, RAD50, RASGRP4, RERE, RHBDD2, RIN3, RPN1, RUNX1, S1PR4, SCD5, SERPINB13, SHARPIN,
SIK3, SLC9C1, SMAD3, SOST, SP140, SPRED2, SPSB1, ST20-MTHFS, STAT6, STXBP6, SUFU, TBX6, TCF7, TNFRSF10C, TNFRSF11B, TNFRSF8, TNFSF8, TNIP1, TNXB, TRERF1, UBAC2, UMAD1, UNK, VAMP8, WDR36,
XPO1, ZC3H7B, ZFPM1, ZNF365, ZNF398

Gene set: SUM EOSINOPHIL BASOPHIL COUNTS
